Head and neck cancer
Homo sapiens, miEAA, miRWalk Diseases mature

microRNAs (17):
hsa-miR-101-3p, hsa-miR-125a-5p, hsa-miR-135b-5p, hsa-miR-138-5p, hsa-miR-15a-5p, hsa-miR-181a-5p, hsa-miR-200c-3p, hsa-miR-203a-3p, hsa-miR-204-5p, hsa-miR-31-3p, hsa-miR-31-5p, hsa-miR-34a-5p, hsa-miR-374a-5p, hsa-miR-489-3p, hsa-miR-519a-3p, hsa-miR-630, hsa-miR-98-5p
